CL34
Homo sapiens, Harmonizome dataset CCLE Cell Line Gene Expression Profiles

cell line derived from large_intestine (Cancer Cell Line Encyclopedia)

Set type: cell line
Association: gene-cell line associations by differential expression of gene across cell lines
Measurement: gene expression by microarray

High expression (272):
FUT3, MYO1A, NAT8B, SLC12A2, EPB41L2, SAMD5, RBM47, PIGR, PPARA, NHSL1, ANKS4B, UBXN10, RRH, LINC01555, RIPPLY1, CASC2, CFAP43, MTA2, CLRN3, EFL1, RGMB, REG1B, CLDN2, TRIM2, ETS2,
CASP5, PPP1R36, OTC, CES3, SH3D19, GSKIP, SMOC2, CTNNB1, TST, ITGA6, PTBP3, KLF3, ROCK2, LRATD1, LGALS4, ABHD17C, EFCAB14, PNLIPRP2, PAFAH2, GGT6, GIPC2, SIAE, MYH4, CLCN3, CCL24,
EPHB2, MTFMT, GSDMB, MLEC, DNAI4, THNSL1, AIFM3, REG1A, PIWIL1, PKP2, CARNMT1, RHBDL1, ISX, TMPRSS2, LOC730102, NIPAL2, RASL11A, KLK1, TLN2, CALML4, LOC100506125, CANT1, TNS4, FCGBP, POF1B,
PHGR1, LENG9, ADD3, LEFTY1, FUT6, PUDP, SPINK4, MUC2, UQCRC1, BTNL8, ARFIP1, TTC19, PDZD8, GLOD4, IQCH, NCOR1, PCK1, GPHN, GEMIN8, NOX1, EPHB3, IFT88, FAT1, BCL2L14, HSD17B4,
RSPH1, ATP2C2, PLA2G2A, MED14, OLFM4, LRRC19, LCN15, ARSD, DNAH6, NT5DC3, MAPKAPK5, PDSS2, DEGS2, HEPH, LGR5, OVGP1, ARPIN, UGT8, PYROXD1, CDHR1, SETD3, ARSL, TTC38, NOS3, PLS1,
BKGD, SLC5A1, PANK1, EPS8L3, REG4, NHLRC2, CASK, ERN2, TRABD2A, KCNQ1, CDX1, LRP4, ANKRD40CL, HKDC1, PPP1R1B, LAD1, PREP, ACAD10, GPR15LG, ZDHHC3, ARHGEF10L, ATOH1, GNPNAT1, GSTK1, YBX2,
C6orf136, AKAP3, LRRC75A, TUBAL3, ACADVL, PRSS1, ELMO3, TGIF1, GDI2, HOXB9, SRPK1, SUCLG2, ETHE1, CD164, ATP6V1C2, GPA33, KLF5, ACRBP, NXPE1, RASSF3, SACK1F, ALDOB, SPG11, HOXB6, MYO1D,
PDSS1, MAOA, GFPT1, FAM3D, FRK, TKFC, GHITM, ZIC5, KLK7, SLC7A1, CLYBL, FABP1, DUSP18, CFAP70, UGT1A8, MAP7, ANKS6, CFTR, KDM7A, ETFA, C1orf210, HIPK3, TTC39B, CEP43, ADCK1,
RNF43, TXLNG, AGR3, SPMIP6, BTN1A1, PSORS1C1, TIGD6, SI, CRYL1, MUC12, ZG16, CERS6, PPP4R3B, AKAP1, SATB2, TMEM74B, KIF9, MUC17, SLC46A3, USH1C, MKLN1, DPEP1, ANKRD18A, ZNF511, DAPK2,
TMED6, MTRES1, GALK2, DENND4C, MISP, ACADS, BTNL9, SEMG1, RBP2, CAPN5, C9orf152, TBC1D12, MSH4, TSC22D1, EHF, RAB10, ITPK1, CHDH, TNFRSF11A, NBR1, PLEKHG6, CMTM6, LRRC66, MYO7B, UTS2,
COA3, GUCY2C, RLBP1, SLC30A9, ASCL2, FAM131B, PBLD, NARS1, GMDS, CDNF, MUC3A, SNTN, FBXO25, CYP2J2, CFAP263, ALDH1B1, PPIL4, HACD3, EIF3A, ALDH2, METTL27, GAN

Low expression (290):
TRAV27 C22orf42 STMN2 ANGPTL8 PACS1 ZNF268 ABRA KRT78 KCNN1 SLC22A24 RGS9 IL31RA CERK ANP32D CIITA KRABD4 TYW2 SGCA FNBP1 ZFTA LOC100507534 WFDC3 MEIOB FCRL5 TBX2
ROR2 HBM LINC01550 KRTAP4-5 SCRIB ACSS3 CCR1 ADAM6 CHRNA6 LRP2 FAM9A PKHD1L1 TMEM121 ZNF14 TOGARAM1 POTEKP ZSCAN1 TUBB1 GSTA1 C2CD4C MEIS3 UROC1 TREM1 LRTM1 GARIN3
TSPAN16 EVX1 KRABD3 CLEC10A SLC7A13 RIC8A CERCAM RTL8A GALNT16 CBX6 NKX2-8 GAMT SLC34A3 PEX5L-AS2 E2F3 FBXO2 MYH11 TBX20 FOXF1 FOXC1 SLC30A3 GDNF TCEA2 PJA1 CMYA5
TMEM74 RUSC2 ELOVL5 ZNF594 SLN NEDD8 BACH2 EPM2AIP1 RING1 LINC00526 CES5A LYPD1 CACNA2D1 ERC2-IT1 FXR1 PRND TBC1D7 RBMS1 CALY SAP130 SPATC1L UNKL LILRP2 NKG7 PRR30
TXNDC9 NKAPL TRIM42 FAM209B DIO2 DCN MMP9 FBXO41 LOC100505716 CDH8 BRD7P3 BLK RPL3L HUS1B TMEM105 IGLV3-1 LOC100130964 RARB LOC645321 DOK6 RDX LOC286359 TMCC2 HHATL RPP30
ADAMTS8 LOC100506014 MAPK11 KREMEN2 CLASRP SHCBP1L SLC26A10P GNAS KLK14 CACNA1H KLHL3 COL5A3 LTN1 ADH7 TIPE2 SFRP2 SH2D5 SLC47A2 MTERF1 TMEM14B DEFB118 NHLRC4 DDX4 TMSB4Y SLC6A4
G6PC2 CES1P1 KLF17 MRTFA ADGB SPATS1 PLCG1 AGER TMCO2 SFXN5 ADCYAP1R1 ATP2B3 OR2L2 TBCEL HSD11B1L AP3B2 KRT40 RASSF9 NPY ARL10 TBXT RPN2 LOC100132735 PIP5K1C FLJ16779
CASC15 ZNF586 ITGA10 TSPAN11 RBM20 UCN3 ELAVL3 LOC100507054 WFDC9 CCDC106 SMAP1 ARSB LOC286083 C19orf47 PICSAR HLTF CLCN7 PPP1R18 FBP2 ADGRV1 KCTD16 CD207 DDA1 SMC1B TENM4
PPP1R16B SNX22 DBH-AS1 MAP3K12 NLGN4Y PHF13 CEACAM4 AFAP1-AS1 SIN3B RTL8C FKBP1B NXPH3 LOC100128653 RNASE3 TMEM185A LOC100131496 CHST10 DELEC1 KCNS1 RLN3 OPN4 ZNF461 SPEG SEMA7A HDAC9
FBXL19 FRZB CAHM GRM3 OR11A1 PXDC1 KRTAP10-11 DOCK8-AS1 BPIFB6 CACNB1 CUL7 TIAM2 USP11 MED12L CHRNA2 LIN7B PCDHAC2 LRRC43 NRDC TRIM9 CCDC85A CREBBP F2RL2 MAP7D1 NEFM
AAK1 NKAIN4 FAM234B TRAV12-2 CDYL2 DNAAF1 COL2A1 RGS19 ZBTB47 ZNF649 CIC ATRNL1 MLH1 MAP7D3 TRAV8-6 HYCC1 RND2 HS3ST5 PNLIPRP1 DEGS1 SNCAIP VWA3A LDHAL6A VAMP1 AMER2
UBE2E2 MYPOP IFNB1 GRM7 PPP1R3F MXRA5 NKIRAS2 LOC100507033 SERPINA12 CFHR5 HIPK4 USB1 NTM DNLZ ST6GAL2
